Organism: Canis lupus familiaris
Source: Gene Ontology annotations
Aspect: biological process
Evidence codes: IEA electronic annotation

Genes annotated directly: involved in, IEA (15):
- GLRA1 (glycine receptor alpha 1)
- GRIN3B (glutamate ionotropic receptor NMDA type subunit 3B)
- KCNA4 (potassium voltage-gated channel subfamily A member 4)
- KCNJ8 (potassium inwardly rectifying channel subfamily J member 8)
- GRIK2 (glutamate ionotropic receptor kainate type subunit 2)
- GABRA2 (gamma-aminobutyric acid type A receptor subunit alpha2)
- KCNJ11 (potassium inwardly rectifying channel subfamily J member 11)
- GRIK5 (glutamate ionotropic receptor kainate type subunit 5)
- GRIA1 (glutamate ionotropic receptor AMPA type subunit 1)
- KCNJ9 (potassium inwardly rectifying channel subfamily J member 9)
- GABRA5 (gamma-aminobutyric acid type A receptor subunit alpha5)
- GRIK3 (glutamate ionotropic receptor kainate type subunit 3)
- SCN1A (sodium voltage-gated channel alpha subunit 1)
- GRIA3 (glutamate ionotropic receptor AMPA type subunit 3)
- HTR3A (5-hydroxytryptamine receptor 3A)

GO term: regulation of presynaptic membrane potential
Any process that modulates the potential difference across a presynaptic membrane.
Identifier: GO:0099505
Synonyms: regulation of pre-synaptic membrane potential
Parent terms: is a regulation of membrane potential
